Gene set: MP_DECREASED_MAXILLARY_SHELF_SIZE
Species: Mus musculus
Database: MSigDB 2026.2.Mm, Mammalian Phenotype Ontology
Description: reduced size of the bony projection of the maxilla that normally fuses with palatine shelf to form secondary (hard) palate
Exact source: MP:0009897

Members (13):
- Kcnj2 (potassium inwardly-rectifying channel, subfamily J, member 2)
- Vax1 (ventral anterior homeobox 1)
- Dlx5 (distal-less homeobox 5)
- Mn1 (Mn1 proto-oncogene, transcriptional regulator)
- Ednrb (endothelin receptor type B)
- Rspo2 (R-spondin 2)
- Prickle1 (prickle planar cell polarity protein 1)
- Tmem107 (transmembrane protein 107)
- Prrx1 (paired related homeobox 1)
- Csgalnact1 (chondroitin sulfate N-acetylgalactosaminyltransferase 1)
- Esrp1 (epithelial splicing regulatory protein 1)
- Eya1 (EYA transcriptional coactivator and phosphatase 1)
- Cdon (cell adhesion associated, oncogene regulated)
